Organism: Rattus norvegicus
Source: Gene Ontology annotations
Aspect: biological process
Evidence codes: IDA direct assay; ISO sequence orthology

Genes annotated directly (2):
- Comt (catechol-O-methyltransferase): acts upstream of or within, ISO
- Slc34a1 (solute carrier family 34 member 1): involved in, IDA PMID:9058191

GO term: cellular response to phosphate starvation
Any process that results in a change in state or activity of a cell (in terms of movement, secretion, enzyme production, gene expression, etc.) as a result of deprivation of phosphate.
Identifier: GO:0016036
Parent terms: is a cellular response to starvation
